Organism: Danio rerio
Source: Alliance of Genome Resources disease annotations
Evidence codes: IEA electronic annotation

Associated genes (2):
- gucy2d (guanylate cyclase 2D, retinal): implicated via orthology, IEA based on GUCY2D (Hsa), Gucy2e (Mmu)
- gucy2f (guanylate cyclase 2F, retinal): implicated via orthology, IEA based on GUCY2D (Hsa)

Disease: cone-rod dystrophy 6
A cone-rod dystrophy that has material basis in heterozygous mutation in the GUCY2D gene on chromosome 17p13.1.
Identifier: DOID:0111011
Synonyms: Cone degeneration, autosomal dominant progressive; CORD6; RCD2; retinal cone dystrophy 2
Parent terms: is a cone-rod dystrophy; is a retinitis pigmentosa
